GO term: regulation of RNA stability
Species: Pseudomonas aeruginosa PAO1
Database: Gene Ontology annotations
Description: Any process that modulates the propensity of RNA molecules to degradation. Includes processes that both stabilize and destabilize RNAs.
Identifier: GO:0043487
Parent terms: is a regulation of catabolic process; is a post-transcriptional regulation of gene expression; is a regulation of RNA metabolic process; is a regulation of biological quality
Regulates: regulates RNA catabolic process
Child terms with annotated genes: regulation of mRNA stability (2); RNA destabilization (1)
Aspect: biological process
Evidence codes: IBA biological aspect of ancestor; IMP mutant phenotype

Genes annotated directly (1):
- hfq (RNA-binding protein Hfq): involved in, IMP PMID:16468994; IBA

Further genes annotated to more specific terms (2):
rppH, PA1960
